BRCA2 (BRCA2 DNA repair associated)
Homo sapiens, RegNetwork

Targets (28):
FHIT, KAT2B, FANCD2, BCCIP, RPA1, CFAP52, PALB2, PSMD3, TP53, RAD51, DMC1, PSMD6, ESR1, CDK2, HMG20B, FLNA, PLK1, CDK1, STAT5A, CCNE1, SMAD3, EMSY, BRCA1, BUB1B, CCNA2,
FANCE, SEM1, FANCG
